Organism: Mus musculus
Source: Gene Ontology annotations
Aspect: molecular function
Evidence codes: IBA biological aspect of ancestor; IEA electronic annotation; ISO sequence orthology; ISS sequence or structural similarity

Genes annotated directly (2):
- Slc16a12 (solute carrier family 16 (monocarboxylic acid transporters), member 12): enables, ISS; IEA; ISO
- Mcu: enables, ISS; IBA; ISO; IEA

Further genes annotated to more specific terms (8):
Slc2a4, Mfsd1, Slc2a8, Slc17a7, Ucp2, Slc17a6, Slc17a8, Slc17a9

GO term: uniporter activity
Catalysis of the transport of a single molecular species across a membrane; transport is independent of the movement of any other molecular species.
Identifier: GO:0015292
Synonyms: facilitated diffusion carrier; single-species transporter activity
Parent terms: is a secondary active transmembrane transporter activity
Child terms with annotated genes: hexose uniporter activity (2); membrane potential driven uniporter activity (5); dipeptide uniporter activity (1)
